Set: protein-cysteine S-acyltransferase activity (GO:0019707)
Species: Drosophila melanogaster
Database: FlyEnrichr library GO Molecular Function 2018
Set type: genes annotated to a Gene Ontology molecular function

Genes (23):
- CG4676 (uncharacterized protein)
- CG5196 (uncharacterized protein)
- Ykt6 (YKT6 v-SNARE)
- CG17198 (uncharacterized protein)
- CG17197 (uncharacterized protein)
- CG4483 (uncharacterized protein)
- CG17196 (uncharacterized protein)
- Hip14 (Huntingtin-interacting protein 14)
- CG17195 (uncharacterized protein)
- CG5880 (uncharacterized protein)
- CG18810 (uncharacterized protein)
- CG1407 (uncharacterized protein)
- CG13029 (uncharacterized protein)
- CG17075 (uncharacterized protein)
- Patsas (patsas)
- GABPI (beta4GalNAcTB pilot)
- CG5447 (uncharacterized protein)
- CG8314 (uncharacterized protein)
- app (approximated)
- Dnz1 (DNZDHHC/NEW1 zinc finger protein 11)
- CG10344 (uncharacterized protein)
- CG4956 (uncharacterized protein)
- CG17287 (uncharacterized protein)
